Cardiovascular System Phenotype (MP:0005385)
Mus musculus, Enrichr library KOMP2 Mouse Phenotypes 2022

Set type: genes associated with a phenotype
Resource: https://www.mousephenotype.org/

Genes (18):
Gatm Galk2 Elmod1 Scarb1 Hdac1 Sufu Pla2g10 Pcyox1l Casq2 Psph Atp6v1d Srsf11 Pigo Ap4e1 Scarb2 Atn1 Chst5 Bicdl1
